Organism: Homo sapiens
Source: miEAA, miRWalk GO mature

microRNAs (25):
- hsa-miR-1226-3p
- hsa-miR-186-5p
- hsa-miR-877-5p
- hsa-miR-215-5p
- hsa-miR-34a-5p
- hsa-miR-92a-3p
- hsa-miR-124-3p
- hsa-miR-122-5p
- hsa-miR-423-3p
- hsa-miR-484
- hsa-miR-100-5p
- hsa-miR-99a-5p
- hsa-miR-500a-5p
- hsa-let-7b-5p
- hsa-miR-615-3p
- hsa-miR-192-5p
- hsa-miR-505-3p
- hsa-miR-193b-3p
- hsa-miR-1296-5p
- hsa-miR-320a-3p
- hsa-miR-26b-5p
- hsa-miR-501-3p
- hsa-miR-31-5p
- hsa-miR-1-3p
- hsa-miR-92b-3p

microRNA set: GO0005664 nuclear origin of replication recognition complex
